GO term: nucleotide transmembrane transport
Species: Canis lupus familiaris
Database: Gene Ontology annotations
Description: The directed movement of nucleotide across a membrane.
Identifier: GO:1901679
Synonyms: nucleotide membrane transport
Parent terms: is a nucleotide transport; is a transmembrane transport
Child terms with annotated genes: FAD transmembrane transport (2); NAD transmembrane transport (4); mitochondrial ADP transmembrane transport (6); 5'-adenylyl sulfate transmembrane transport (1); 3'-phospho-5'-adenylyl sulfate transmembrane transport (2); guanine nucleotide transmembrane transport (5); pyrimidine nucleotide import into mitochondrion (2); mitochondrial ATP transmembrane transport (8)
Aspect: biological process
Evidence codes: IEA electronic annotation

Genes annotated directly (1):
- SLC25A17 (solute carrier family 25 member 17): involved in, IEA

Further genes annotated to more specific terms (21):
- SLC25A5 (solute carrier family 25 member 5)
- SLC25A47 (solute carrier family 25 member 47)
- SLC35B3 (solute carrier family 35 member B3)
- SLC25A51 (solute carrier family 25 member 51)
- SLC46A2 (solute carrier family 46 member 2)
- LOC490131 (calcium-binding mitochondrial carrier protein SCaMC-1-like)
- SLC25A31 (solute carrier family 25 member 31)
- SLC17A9 (solute carrier family 17 member 9)
- LRRC8A (leucine rich repeat containing 8 VRAC subunit A)
- SLC25A33 (solute carrier family 25 member 33)
- SLC25A23 (solute carrier family 25 member 23)
- SLC25A32 (solute carrier family 25 member 32)
- SHOC2 (SHOC2 leucine rich repeat scaffold protein)
- LRRC8E (leucine rich repeat containing 8 VRAC subunit E)
- SLC25A41 (solute carrier family 25 member 41)
- SLC35B2 (solute carrier family 35 member B2)
- A0A8I3Q5C3
- SLC25A36 (solute carrier family 25 member 36)
- SLC25A4 (solute carrier family 25 member 4)
- SLC25A6 (solute carrier family 25 member 6)
- SLC25A53 (solute carrier family 25 member 53)
